positive regulation of endothelial cell migration
Danio rerio, Gene Ontology annotations

Any process that increases the rate, frequency, or extent of the orderly movement of an endothelial cell into the extracellular matrix to form an endothelium.

Identifier: GO:0010595
Parent terms: is a regulation of endothelial cell migration; is a positive regulation of cell migration
Regulates: positively regulates endothelial cell migration
Child terms with annotated genes: positive regulation of blood vessel endothelial cell migration (6)
Aspect: biological process
Evidence codes: IBA biological aspect of ancestor; IEA electronic annotation; ISS sequence or structural similarity

Genes annotated directly (6):
- tek (TEK tyrosine kinase, endothelial): involved in, IBA
- si:rp71-17i16.5 (si:rp71-17i16.5): involved in, IEA
- pik3cg (phosphatidylinositol-4,5-bisphosphate 3-kinase, catalytic subunit gamma): involved in, IEA
- nrp1a (neuropilin 1a): involved in, IBA
- tmem201 (transmembrane protein 201): involved in, ISS
- abl1 (ABL proto-oncogene 1, non-receptor tyrosine kinase): involved in, IEA

Further genes annotated to more specific terms (5):
srpx2, syk, mt2, egfl6, akt3b
